Disease: oropharynx cancer
Species: Drosophila melanogaster
Database: Alliance of Genome Resources disease annotations
Description: A pharynx cancer that is located in the oropharynx.
Identifier: DOID:8557
Synonyms: cancer of oropharnyx; cancer of the oropharynx; malignant neoplasm of oropharynx; malignant oropharyngeal tumor; malignant tumor of oropharynx; malignant tumour of mesopharynx
Parent terms: is a pharynx cancer; is a Oropharyngeal Neoplasms
Child terms with annotated genes: tonsil cancer (11)
Evidence codes: IEA electronic annotation

Associated genes (1):
- Ire1 (Inositol-requiring enzyme-1): marker via orthology, IEA based on ERN1 (Hsa)

Further genes annotated to more specific terms (11):
- btl (breathless)
- CD98hc (CD98 heavy chain)
- htl (heartless)
- JhI-21 (Juvenile hormone Inducible-21)
- Lpt (Lost PHDs of trr)
- mei-41 (meiotic 41)
- mnd (minidiscs)
- p53 (p53)
- Rat1 (Rat1 5'-3' exoribonuclease)
- Uch (Ubiquitin carboxy-terminal hydrolase)
- Utx (Utx histone demethylase)
